microRNA set: CTNNB1
Species: Gallus gallus
Database: miEAA, miRTarBase mature

microRNAs (4):
- gga-miR-217-5p
- gga-miR-1623
- gga-miR-1697
- gga-miR-1467-5p
